increased diameter of fibula
Mus musculus, Mouse Genome Informatics, Mammalian Phenotype annotations of single-gene genotypes

increased width of the cross-sectional distance that extends from one lateral edge of the fibula, through its center and to the opposite lateral edge

Identifier: MP:0008159
Synonyms: increased outer diameter of fibula; increased periosteal diameter of fibula; thick fibula
Parent terms: is a abnormal fibula morphology; is a increased diameter of long bones

Genes whose perturbation gives this phenotype (5):
- Tba: Tba/Tba<+>
- Cxxc5 (CXXC finger 5): Cxxc5<tm1Kych>/Cxxc5<tm1Kych> PMID:25633194
- Col2a1 (collagen, type II, alpha 1): Col2a1<mc13>/Col2a1<mc13> PMID:25541700
- Zbtb16 (zinc finger and BTB domain containing 16): Zbtb16<tm1Ppp>/Zbtb16<tm1Ppp> PMID:10835630; Zbtb16<lu-Sfd>/Zbtb16<lu-Sfd> PMID:6067640; Zbtb16<7t>/Zbtb16<7t> PMID:20338044
- Fgf9 (fibroblast growth factor 9): Fgf9<Eks>/Fgf9<Eks> PMID:12140681
